Organism: Homo sapiens
Source: Harmonizome dataset Pathway Commons Protein-Protein Interactions
Set type: interacting protein
Association: protein-protein associations from low-throughput or high-throughput protein-protein interaction data
Measurement: association by data aggregation

Genes (8):
KCND3 MRAS PLAC9 RAP1A RAP2A RAP2B TMEM253 VANGL1

Set: RAPGEF5
Rap guanine nucleotide exchange factor (GEF) 5. Members of the RAS (see HRAS; MIM 190020) subfamily of GTPases function in signal transduction as GTP/GDP-regulated switches that cycle between inactive GDP- and active GTP-bound states. Guanine nucleotide exchange factors (GEFs), such as RAPGEF5, serve as RAS activators by promoting acquisition of GTP to maintain the active GTP-bound state and are the key link between cell surface receptors and RAS activation (Rebhun et al., 2000 [PubMed 10934204]).[supplied by OMIM, Mar 2008] (NCBI Entrez Gene Database, 9771)
Link: http://www.ncbi.nlm.nih.gov/gene/9771
